Sertoli cell barrier remodeling
Rattus norvegicus, Gene Ontology annotations

The tissue remodeling process by which the Sertoli cell barrier is temporarily disrupted and reorganized to accommodate the transit of preleptotene spermatocytes at stage VIII of the epithelial cycle.

Identifier: GO:0061843
Synonyms: restructuring of SCB; SCB remodeling; Sertoli cell barrier remodelling; Sertoli cell barrier restructuring
Parent terms: is a tissue remodeling
Aspect: biological process
Evidence codes: IEP expression pattern; IMP mutant phenotype

Genes annotated directly (2):
- Abcb1b (ATP-binding cassette, sub-family B member 1B): involved in, IMP PMID:28880272
- Actr3 (actin related protein 3): involved in, IEP PMID:20534520
